microRNA: hsa-miR-5579-3p
Species: Homo sapiens
Database: DIANA-TarBase v9

Targets supported by HITS-CLIP (33):
- MYH9 (myosin heavy chain 9)
- INA (internexin neuronal intermediate filament protein alpha)
- PBX3 (PBX homeobox 3)
- RNF146 (ring finger protein 146)
- ASF1A (anti-silencing function 1A histone chaperone)
- TAF15 (TATA-box binding protein associated factor 15)
- FERMT2 (FERM domain containing kindlin 2)
- MYT1 (myelin transcription factor 1)
- MOXD1 (monooxygenase DBH like 1)
- NCBP1 (nuclear cap binding protein subunit 1)
- YTHDF3 (YTH N6-methyladenosine RNA binding protein F3)
- MAGEE1 (MAGE family member E1)
- QSER1 (glutamine and serine rich 1)
- WASF2 (WASP family member 2)
- PURA (purine rich element binding protein A)
- ENSG00000288000
- DDX5 (DEAD-box helicase 5)
- ARF1 (ARF GTPase 1)
- PTPN9 (protein tyrosine phosphatase non-receptor type 9)
- MYT1L (myelin transcription factor 1 like)
- NFIA (nuclear factor I A)
- SFSWAP (splicing factor SWAP)
- EPB41 (erythrocyte membrane protein band 4.1)
- GATAD2B (GATA zinc finger domain containing 2B)
- SEMA7A (semaphorin 7A (JohnMiltonHagen blood group))
- SRSF6 (serine and arginine rich splicing factor 6)
- ADRB1 (adrenoceptor beta 1)
- NDUFS5 (NADH:ubiquinone oxidoreductase subunit S5)
- LRP6 (LDL receptor related protein 6)
- MED1 (mediator complex subunit 1)
- PCDH17 (protocadherin 17)
- MATCAP2 (microtubule associated tyrosine carboxypeptidase 2)
- UBE2K (ubiquitin conjugating enzyme E2 K)
